G13 signaling
Homo sapiens, Harmonizome dataset WikiPathways Pathways 2024

Link: https://www.wikipathways.org/pathways/WP524.html
Set type: pathway
Association: protein-pathway associations from curated pathways
Measurement: association by literature curation

Genes (38):
ARHGDIB, ARHGDIG, ARHGEF1, CALM1, CDC42, CFL1, CFL2, CIT, CYFIP1, DIAPH1, GNA13, IQGAP1, IQGAP2, LIMK1, MAP3K4, MAPK10, MYBPH, MYL1, PAK3, PFN1, PIK3CA, PIK3CB, PIK3CD, PIK3R2, PIP4K2A,
PKN1, PPP1CB, RAC1, RHOA, RHPN2, ROCK1, ROCK2, RPS6KB1, RTKN, SH3RF1, TNK2, WAS, WASL
